Gene set: postsynaptic cytosol
Species: Homo sapiens
Database: Harmonizome dataset SynGO Synaptic Gene Annotations
Set type: biological term
Association: gene-biological terms associations from curated gene annotations
Measurement: association by literature curation

Genes (51):
SUMO3, ALDOC, PRKCD, SENP7, FABP5, FBXO45, CALM3, NEDD4, PIN1, CAMK2A, KIF5C, CALM1, SENP5, SENP1, BAIAP2, FUS, APEX1, SYT1, RGS4, RIMS3, UBE3A, DBN1, TNK2, CALB1, PLCB3,
SUMO2, PIAS1, HTT, FMR1, PRKCG, SENP6, UBE2I, CALM2, HNRNPA2B1, SLC25A16, DAG1, SUMO1, MTOR, PLCB1, CAMK2G, NCS1, HOMER1, PTEN, KIF5B, CAMK2D, VAMP2, EIF4EBP1, PIAS3, KIF5A, OGT,
EIF4E
